MINDY1 (Homo sapiens): relations recorded in curated interaction databases

MINDY1 interacts with BTBD6 (BioGRID) [PMID 33961781]; CASP6 (IntAct) [PMID 32814053]; CD1D (BioGRID) [PMID 33961781]; CHIA (IntAct/BioGRID) [PMID 26186194, 28514442, 33961781]; CHRNA7 (IntAct) [PMID 32814053]; CHRNB1 (BioGRID) [PMID 33961781]; CNGA4 (BioGRID) [PMID 33961781]; CRYAA (BioGRID) [PMID 24453475]; CTLA4 (BioGRID) [PMID 33961781]; DAZAP2 (IntAct/BioGRID) [PMID 32296183]; ESR1 (BioGRID) [PMID 34645792]; FBXW12 (BioGRID) [PMID 33961781]; GMCL1 (IntAct/BioGRID) [PMID 25416956, 32296183]; GRTP1 (IntAct/BioGRID) [PMID 28514442, 33961781]; HERC2 (BioGRID) [PMID 26186194]; KCNA10 (IntAct/BioGRID) [PMID 28514442, 33961781]; KDELR1 (IntAct/BioGRID) [PMID 28514442, 33961781]; LMBR1L (BioGRID) [PMID 31073040]; LSM8 (BIND/IntAct/BioGRID/HPRD) [PMID 15231747]; MANSC1 (IntAct/BioGRID) [PMID 28514442, 33961781]; NRSN1 (BioGRID) [PMID 33961781]; OR10S1 (BioGRID) [PMID 33961781]; OR1A2 (BioGRID) [PMID 33961781]; OR2G6 (BioGRID) [PMID 33961781]; OR5H1 (BioGRID) [PMID 33961781].
MINDY1 interacts with OR6M1 (BioGRID) [PMID 33961781]; PIGH (BioGRID) [PMID 33961781]; PTCHD3 (BioGRID) [PMID 33961781]; RGS9BP (BioGRID) [PMID 33961781]; RIGI (BioGRID) [PMID 32513696]; RNF126 (IntAct/BioGRID) [PMID 26186194, 28514442, 33961781]; RPS27A (BioGRID) [PMID 28082312]; SEL1L3 (IntAct/BioGRID) [PMID 28514442, 33961781]; SLC45A2 (IntAct/BioGRID) [PMID 28514442]; SV2C (BioGRID) [PMID 33961781]; TMEM31 (BioGRID) [PMID 33961781]; TMEM63C (BioGRID) [PMID 33961781]; TMEM74 (BioGRID) [PMID 33961781]; TSPAN16 (BioGRID) [PMID 33961781]; UBA52 (BioGRID) [PMID 28082312]; UBB (BioGRID) [PMID 28082312]; UBC (BioGRID) [PMID 28082312, 29576527, 31699778, 34529927]; YAP1 (BioGRID) [PMID 34315490]; YTHDC1 (BioGRID) [PMID 34048709]; ZP3 (BioGRID) [PMID 33961781].